# Mangostin

Organism: Homo sapiens
Source: DSigDB
Evidence: PubChem bioassay activity

Targets (10):
- CYP2D6 (cytochrome P450 family 2 subfamily D member 6 (gene/pseudogene)): Potency 31.6228 uM
- CYP2C9 (cytochrome P450 family 2 subfamily C member 9): Potency 5.0119 uM
- CYP1A2 (cytochrome P450 family 1 subfamily A member 2)
- CYP2C19 (cytochrome P450 family 2 subfamily C member 19): Potency 10.0 uM
- USP2 (ubiquitin specific peptidase 2): Potency 10.0 uM
- HPGD (15-hydroxyprostaglandin dehydrogenase): Potency 19.9526 uM; Potency 28.1838 uM
- MAPT (microtubule associated protein tau): Potency 2.5119 uM; Potency 2.8184 uM; Potency 7.9433 uM
- STK33 (serine/threonine kinase 33)
- TDP1 (tyrosyl-DNA phosphodiesterase 1): Potency 11.8856 uM; Potency 16.3601 uM; Potency 18.8375 uM
- TP53 (tumor protein p53): Potency 3.1623 uM; Potency 10.0 uM; Potency 31.6228 uM
